Organism: Homo sapiens
Source: miEAA, miRWalk GO mature

microRNAs (5):
- hsa-miR-186-5p
- hsa-miR-196a-5p
- hsa-miR-26b-5p
- hsa-miR-335-5p
- hsa-miR-484

microRNA set: GO0032983 kainate selective glutamate receptor complex
